# TAF5

Organism: Saccharomyces cerevisiae
Source: YeastEnrichr library PPI Hubs BioGRID 2018
Set type: interaction partners of the named gene

Genes (176):
ADA2, ADH1, ADR1, ARP9, ASF1, ATP7, BEM2, BFR1, BMH1, BMH2, CCR4, CCT2, CCT3, CCT4, CCT5, CCT6, CCT7, CCT8, CDC3, CDC33, CFT1, CHA1, CHC1, CHD1, CKA2,
CLU1, CNA1, COP1, CRM1, CRT10, CYR1, DHH1, DIT1, DSN1, ECM22, ELF1, ERB1, FAA4, FAB1, FBA1, FUN19, GAL4, GCD1, GCD11, GCD6, GCN4, GCN5, GFA1, GGA2, GIM5,
GLE2, GPG1, HAL9, HFI1, HHT2, HSC82, HSF1, HSP26, HSP42, HSP60, HSP82, INO2, KAR2, LPD1, MOT1, MPT5, MRL1, MRP1, MRPL9, MTG1, MYO2, NET1, NGG1, NIP1, NOP7,
NOT5, NPA3, NUP2, OLA1, PAL1, PET494, POL5, POR1, PPN1, PUF3, PUF6, RAP1, RCK1, REG1, RPB2, RPC17, RPC82, RPL12A, RPL14A, RPL1A, RPL20A, RPL2A, RPL30, RPL34A, RPO21,
RPP0, RPP1A, RPP1B, RPP2A, RPP2B, RPS30B, RPS9A, RPT2, RPT6, RSC8, RVB2, RVS161, SAC3, SBP1, SEC26, SEC27, SFP1, SGF11, SGF29, SGF73, SNF3, SNU13, SNU66, SPS1, SPT10,
SPT15, SPT16, SPT20, SPT21, SPT3, SPT5, SPT7, SPT8, SRB2, SRP1, SRV2, SSA1, SSA3, SSZ1, STE12, STU1, SUI2, SUS1, SVF1, TAF1, TAF10, TAF11, TAF12, TAF13, TAF14,
TAF2, TAF3, TAF4, TAF5, TAF6, TAF7, TAF8, TAF9, TCP1, TDH1, TDH2, TEF4, TIF1, TIF34, TOA2, TPS3, TRA1, TUB2, UBC9, UBI4, UBP8, YAP1, YER160C, YGL039W, YKE2,
YNL208W
